Organism: Homo sapiens
Source: miEAA, NPInter mature

microRNAs (47):
- hsa-miR-374a-3p
- hsa-miR-320a-3p
- hsa-miR-205-3p
- hsa-miR-183-3p
- hsa-miR-146b-3p
- hsa-miR-1322
- hsa-miR-320c
- hsa-miR-548c-3p
- hsa-miR-590-3p
- hsa-miR-2115-3p
- hsa-miR-1284
- hsa-miR-218-2-3p
- hsa-miR-543
- hsa-miR-1283
- hsa-miR-1286
- hsa-miR-300
- hsa-miR-320b
- hsa-miR-501-3p
- hsa-miR-320d
- hsa-miR-302c-3p
- hsa-miR-9-3p
- hsa-miR-208a-3p
- hsa-miR-1324
- hsa-miR-3152-3p
- hsa-miR-555
- hsa-miR-1197
- hsa-miR-146a-3p
- hsa-miR-125a-3p
- hsa-miR-26a-1-3p
- hsa-miR-670-3p
- hsa-miR-584-5p
- hsa-miR-140-3p
- hsa-miR-381-3p
- hsa-miR-4319
- hsa-miR-383-5p
- hsa-miR-499a-3p
- hsa-miR-3143
- hsa-miR-589-3p
- hsa-miR-335-3p
- hsa-miR-188-3p
- hsa-miR-125b-1-3p
- hsa-miR-361-3p
- hsa-miR-3136-5p
- hsa-miR-26a-2-3p
- hsa-miR-605-5p
- hsa-miR-208b-3p
- hsa-miR-3146

microRNA set: TSPAN12
